SYCP2L
Homo sapiens, Harmonizome dataset NURSA Protein-Protein Interactions

synaptonemal complex protein 2-like.  (NCBI Entrez Gene Database, 221711)

Link: http://www.ncbi.nlm.nih.gov/gene/221711
Set type: interacting protein
Association: protein-protein associations by co-occurrence of proteins in complexes recovered using IP-MS
Measurement: protein complex by immuno-precipitation followed by mass spectrometry

Genes (8):
THEMIS, GOLGA2, ARHGEF18, IPO8, ATF7IP, TRIM39, FADD, H1-6
